Relations of Homo sapiens PDS5B in curated interaction databases, through Pathway Commons

PDS5B interacts with ANK1 (IntAct/BioGRID) [PMID 28514442, 33961781]; ANXA2 (BioGRID) [PMID 31010829]; APEX1 (BioGRID) [PMID 34079125]; APLNR (IntAct/BioGRID) [PMID 28514442, 33961781]; APP (BioGRID) [PMID 21832049]; ASH2L (BioGRID) [PMID 35831314]; AURKA (BioGRID) [PMID 32989298]; B3GNT8 (BioGRID) [PMID 33961781]; BIRC3 (BioGRID) [PMID 30948266]; BRCA2 (IntAct/BioGRID) [PMID 22293751, 27924011]; BRD3 (BioGRID) [PMID 30554943]; BRD4 (BioGRID) [PMID 32416067]; BSG (IntAct/BioGRID) [PMID 26186194, 28514442, 33961781]; C19orf38 (BioGRID) [PMID 33961781]; C3orf18 (BioGRID) [PMID 33961781]; C9orf78 (BioGRID) [PMID 35241646]; CASP14 (BioGRID) [PMID 31010829]; CASP2 (BioGRID) [PMID 35271311]; CBX3 (BioGRID) [PMID 34079125]; CCNF (BioGRID) [PMID 36114006]; CD274 (BioGRID) [PMID 26186194, 32941674]; CD70 (IntAct/BioGRID) [PMID 28514442, 33961781]; CD80 (BioGRID) [PMID 33961781]; CDC42 (BioGRID) [PMID 31871319]; CDC45 (IntAct/BioGRID) [PMID 22293751].
PDS5B interacts with CDCA5 (IntAct/DIP/BioGRID/HPRD) [PMID 15837422, 17349791, 21111234, 23242214, 23901111, 26496610 and 1 more]; CENPA (BioGRID) [PMID 34079125]; CEP164 (IntAct/BioGRID) [PMID 26638075]; CFTR (IntAct) [PMID 36012204]; CHRM4 (IntAct/BioGRID) [PMID 28514442, 33961781]; CIT (BioGRID) [PMID 31586073]; CLUAP1 (BioGRID) [PMID 29615496]; CMKLR1 (BioGRID) [PMID 33961781]; COIL (BioGRID) [PMID 34079125]; CXCR4 (BioGRID) [PMID 33961781]; CYB5B (BioGRID) [PMID 33961781]; CYP4F3 (IntAct/BioGRID) [PMID 30021884]; DDRGK1 (BioGRID) [PMID 32807901]; DDX23 (BioGRID) [PMID 34079125]; DGCR2 (BioGRID) [PMID 33961781]; DUSP14 (HPRD) [PMID 17112726, 17113138, 17349791]; EED (BioGRID) [PMID 24457600]; EFNA4 (BioGRID) [PMID 33961781]; EIF2S2 (BioGRID) [PMID 35831314]; EXOC4 (BioGRID) [PMID 35831314]; EZH2 (BioGRID) [PMID 27634302]; FAM234A (BioGRID) [PMID 33961781]; FAM234B (IntAct/BioGRID) [PMID 28514442, 33961781]; FANCD2 (BioGRID) [PMID 31180492]; G3BP1 (BioGRID) [PMID 26777405].
PDS5B interacts with GPR17 (BioGRID) [PMID 33961781]; GPR182 (BioGRID) [PMID 33961781]; GYPA (BioGRID) [PMID 33961781]; GYPB (IntAct/BioGRID) [PMID 28514442, 33961781]; H1-1 (IntAct/BioGRID) [PMID 30021884]; H2AC4 (BioGRID) [PMID 27248496]; H2AC8 (BioGRID) [PMID 27248496]; H2BC10 (BioGRID) [PMID 34079125]; H2BC3 (BioGRID) [PMID 27248496]; H2BC4 (BioGRID) [PMID 34079125]; H2BC6 (BioGRID) [PMID 34079125]; H2BC7 (BioGRID) [PMID 34079125]; H2BC8 (BioGRID) [PMID 34079125]; H3-3A (BioGRID) [PMID 36089195]; H3-3B (BioGRID) [PMID 36089195]; H3C1 (IntAct/BioGRID) [PMID 29568061, 36089195]; H3C10 (IntAct/BioGRID) [PMID 29568061, 36089195]; H3C11 (IntAct/BioGRID) [PMID 29568061, 36089195]; H3C12 (IntAct/BioGRID) [PMID 29568061, 36089195]; H3C2 (IntAct/BioGRID) [PMID 29568061, 36089195]; H3C3 (IntAct/BioGRID) [PMID 29568061, 36089195]; H3C4 (IntAct/BioGRID) [PMID 29568061, 36089195]; H3C6 (IntAct/BioGRID) [PMID 29568061, 36089195]; H3C7 (IntAct/BioGRID) [PMID 29568061, 36089195]; H3C8 (IntAct/BioGRID) [PMID 29568061, 36089195].
PDS5B interacts with H4C1 (BioGRID) [PMID 27248496]; H4C11 (BioGRID) [PMID 27248496]; H4C12 (BioGRID) [PMID 27248496]; H4C13 (BioGRID) [PMID 27248496]; H4C14 (BioGRID) [PMID 27248496]; H4C15 (BioGRID) [PMID 27248496]; H4C16 (BioGRID) [PMID 27248496]; H4C2 (BioGRID) [PMID 27248496]; H4C3 (BioGRID) [PMID 27248496]; H4C4 (BioGRID) [PMID 27248496]; H4C5 (BioGRID) [PMID 27248496]; H4C6 (BioGRID) [PMID 27248496]; H4C8 (BioGRID) [PMID 27248496]; H4C9 (BioGRID) [PMID 27248496]; HASPIN (BioGRID) [PMID 28343969]; HCST (BioGRID) [PMID 33961781]; HSPA8 (BioGRID) [PMID 31010829]; HTR2C (IntAct/BioGRID) [PMID 28514442, 33961781]; KBTBD4 (BioGRID) [PMID 33417871]; KIF14 (BioGRID) [PMID 31586073]; KIF20A (BioGRID) [PMID 31586073]; KLHL20 (BioGRID) [PMID 33961781]; KPRP (BioGRID) [PMID 31010829]; LAMP2 (BioGRID) [PMID 22939629]; LMBR1L (BioGRID) [PMID 31073040].
PDS5B interacts with LPAR4 (IntAct/BioGRID) [PMID 28514442, 33961781]; LYPD3 (IntAct/BioGRID) [PMID 26186194, 28514442, 33961781]; MAD2L2 (BioGRID) [PMID 30154076]; MAS1 (IntAct/BioGRID) [PMID 28514442, 33961781]; MLNR (BioGRID) [PMID 33961781]; MTRF1L (IntAct/BioGRID) [PMID 30021884]; MYC (IntAct/BioGRID) [PMID 17353931, 21150319, 29467282]; MYCN (BioGRID) [PMID 35013218]; NFIL3 (BioGRID) [PMID 31010829]; NPTN (BioGRID) [PMID 33961781]; NR2C2 (BioGRID) [PMID 30463901]; NSMCE2 (BioGRID) [PMID 22751501]; NT5DC2 (BioGRID) [PMID 35831314]; NTRK1 (BioGRID) [PMID 25921289]; NUP43 (BioGRID) [PMID 37689310]; NUPR1 (BioGRID) [PMID 32780723]; OBSL1 (BioGRID) [PMID 24711643]; OPALIN (BioGRID) [PMID 33961781]; OPRL1 (BioGRID) [PMID 33961781]; P2RX5 (IntAct/BioGRID) [PMID 28514442, 33961781]; PALB2 (IntAct/BioGRID) [PMID 22293751, 27924011]; PARP1 (BioGRID) [PMID 34079125]; PCNA (IntAct/BioGRID) [PMID 22293751]; PDS5A (DIP/BioGRID/HPRD) [PMID 17112726, 17113138, 17349791, 23242214, 26344197, 33961781 and 1 more]; PLEKHA4 (BioGRID) [PMID 31091453].
PDS5B interacts with POLR1G (BioGRID) [PMID 34079125]; PPP1R36 (IntAct/BioGRID) [PMID 30021884]; PPP2R5A (BioGRID) [PMID 31010829]; PRC1 (BioGRID) [PMID 31586073]; PRMT1 (BioGRID) [PMID 31010829]; PRPF31 (BioGRID) [PMID 31010829]; PRPS2 (BioGRID) [PMID 33961781]; RAC2 (BioGRID) [PMID 31871319]; RAD21 (IntAct/DIP/BioGRID/HPRD) [PMID 15855230, 17112726, 17113138, 17349791, 22145905, 22293751 and 6 more]; RAD51 (IntAct/BioGRID) [PMID 22293751, 27924011]; RBM10 (BioGRID) [PMID 31010829]; RHOB (BioGRID) [PMID 31871319]; RHOF (BioGRID) [PMID 31871319]; RHOV (BioGRID) [PMID 31871319]; RMDN1 (BioGRID) [PMID 35831314]; RND2 (BioGRID) [PMID 31871319]; RNF2 (BioGRID) [PMID 24457600]; RNF4 (BioGRID) [PMID 29180619]; ROR2 (BioGRID) [PMID 31010829]; RPL31 (BioGRID) [PMID 34079125]; RPL35A (BioGRID) [PMID 33961781]; RPS6 (BioGRID) [PMID 34079125]; SCN2B (IntAct/BioGRID) [PMID 26186194, 28514442, 33961781]; SCN3B (IntAct/BioGRID) [PMID 28514442, 33961781]; SEPTIN12 (IntAct/BioGRID) [PMID 26186194, 28514442, 33961781].
PDS5B interacts with SGO1 (IntAct/DIP) [PMID 23242214]; SIRT7 (BioGRID) [PMID 22586326]; SLC15A1 (IntAct/BioGRID) [PMID 28514442, 33961781]; SLC30A4 (IntAct/BioGRID) [PMID 26186194, 28514442, 33961781]; SLX4 (BioGRID) [PMID 37071664]; SMC1A (IntAct/DIP/BioGRID/HPRD) [PMID 15855230, 17112726, 17113138, 17349791, 23242214, 26344197 and 3 more]; SMC3 (IntAct/BioGRID/HPRD) [PMID 15855230, 17113138, 17349791, 22293751, 26344197, 26496610 and 1 more]; SPG11 (IntAct); SPINDOC (BioGRID) [PMID 31010829]; STAG1 (IntAct/BioGRID/HPRD) [PMID 15855230, 17113138, 17349791, 26344197, 29867216, 31010829 and 1 more]; STAG2 (IntAct/BioGRID/HPRD) [PMID 15855230, 17112726, 17113138, 17349791, 29867216, 31010829 and 1 more]; STK38 (BioGRID) [PMID 31010829]; SWSAP1 (IntAct) [PMID 31665741]; TERF2IP (BioGRID) [PMID 34079125]; TGOLN2 (BioGRID) [PMID 26186194]; TIPARP (BioGRID) [PMID 35439318]; TMEM9 (BioGRID) [PMID 33961781]; TNIP2 (BioGRID) [PMID 27609421]; TRIM25 (BioGRID) [PMID 29117863]; TRIM28 (BioGRID) [PMID 29955894]; TRIM67 (BioGRID) [PMID 36215168]; TUBA1B (BioGRID) [PMID 31010829]; UBA6 (BioGRID) [PMID 35831314]; UBE4B (BioGRID) [PMID 35831314]; VAMP5 (BioGRID) [PMID 33961781].
PDS5B interacts with VIPR2 (IntAct/BioGRID) [PMID 28514442, 33961781]; VIRMA (BioGRID) [PMID 29507755]; WAPL (IntAct/DIP/BioGRID) [PMID 17112726, 17113138, 20360068, 23242214, 26496610, 31010829]; WDR5 (BioGRID) [PMID 33022573]; WFDC5 (BioGRID) [PMID 17112726]; ZNF330 (BioGRID) [PMID 34079125]; ZRANB1 (BioGRID) [PMID 35944360]; ZSWIM7 (IntAct) [PMID 31665741].
PDS5B is in a complex with CDCA5 (CORUM) [PMID 15837422]; PDS5A (CORUM) [PMID 15837422]; RAD21 (CORUM) [PMID 15837422]; SMC1A (CORUM) [PMID 15837422]; SMC3 (CORUM) [PMID 15837422]; SPIDR (IntAct) [PMID 14681455, 21965664, 34253720, 34311385]; SWSAP1 (IntAct) [PMID 14681455, 21965664, 34253720, 34311385]; ZSWIM7 (IntAct) [PMID 14681455, 21965664, 34253720, 34311385].